colorectal cancer, susceptibility to, 3
Homo sapiens, GenCC gene-disease validity submissions

Identifier: MONDO:0012820

Genes (1):
- SMAD7 (SMAD family member 7): limited (autosomal dominant, PanelApp Australia)
